# QUINIDINE

Organism: Homo sapiens
Source: Harmonizome dataset DGIdb Drug Targets 2026
Set type: drug
Association: protein-drug associations by data aggregation and curation
Measurement: association by data aggregation

A cinchona alkaloid consisting of cinchonine with the hydrogen at the 6-position of the quinoline ring substituted by methoxy. (Chemical Entities of Biological Interest Ontology, CHEBI_28593)

Genes (21):
RMP24, KCNK5, KCNU1, KCNK16, CYP3A7, KCNT1, KCNE1, KCNH5, KCNA7, SLC29A4, KCNE2, KCNH1, KCNA5, SCN5A, KCNH2, ABCB1, CYP2C9, CYP3A4, CYP2C19, CYP1A2, CYP2D6

Link: https://dgidb.org/results?searchType=drug&searchTerms=QUINIDINE
